Hsfy2 (heat shock transcription factor, Y-linked 2)
Mus musculus, RegNetwork

Targets (1):
- Kctd18 (potassium channel tetramerisation domain containing 18)
